GO term: positive regulation of insulin secretion
Species: Mus musculus
Database: Gene Ontology annotations
Description: Any process that activates or increases the frequency, rate or extent of the regulated release of insulin.
Identifier: GO:0032024
Synonyms: up regulation of insulin secretion; up-regulation of insulin secretion; upregulation of insulin secretion
Parent terms: is a positive regulation of protein secretion; is a regulation of insulin secretion; is a positive regulation of peptide hormone secretion
Regulates: positively regulates insulin secretion
Child terms with annotated genes: positive regulation of insulin secretion involved in cellular response to glucose stimulus (62)
Aspect: biological process
Evidence codes: IBA biological aspect of ancestor; IDA direct assay; IEA electronic annotation; IGI genetic interaction; IMP mutant phenotype; ISO sequence orthology; ISS sequence or structural similarity

Genes annotated directly (26):
- Pfkm (phosphofructokinase, muscle): acts upstream of or within, IMP PMID:17595219
- Lrrc8a (leucine rich repeat containing 8A VRAC subunit A): involved in, IMP PMID:29773801
- Gpr39 (G protein-coupled receptor 39): acts upstream of or within, IMP (positively regulates insulin secretion) PMID:19213841
- Aacs (acetoacetyl-CoA synthetase): involved in, IBA; ISO
- Hnf1a (HNF1 homeobox A): involved in, IEA
- Gper1 (G protein-coupled estrogen receptor 1): involved in, IDA PMID:21673097
- Psmd9 (proteasome (prosome, macropain) 26S subunit, non-ATPase, 9): involved in, ISO; ISS PMID:10567574
- Nnat (neuronatin): acts upstream of or within, IMP (positively regulates insulin secretion) PMID:15793245 | involved in, IBA
- Pdx1 (pancreatic and duodenal homeobox 1): involved in, IDA PMID:12219087; ISO; IEA
- Gpr68 (G protein-coupled receptor 68): acts upstream of or within, IMP (positively regulates insulin secretion) PMID:22733973
- Mcu (mitochondrial calcium uniporter): involved in, ISS; IEA; ISO
- Irs2 (insulin receptor substrate 2): involved in, IMP PMID:15572028
- Doc2b (double C2, beta): involved in, IMP PMID:17548353
- Tcf7l2 (transcription factor 7 like 2, T cell specific, HMG box): involved in, IMP PMID:19168596; ISO
- Rph3al (rabphilin 3A-like (without C2 domains)): involved in, IDA PMID:15159548
- Ffar1 (free fatty acid receptor 1): involved in, IMP PMID:24130766; IBA; ISO
- Sox4 (SRY (sex determining region Y)-box 4): involved in, IMP PMID:18477811
- Jak2 (Janus kinase 2): involved in, ISS; ISO; IEA
- Prkce (protein kinase C, epsilon): acts upstream of or within, IMP (positively regulates insulin secretion) PMID:12837755
- Bad (BCL2-associated agonist of cell death): involved in, IMP PMID:18223655
- Glud1 (glutamate dehydrogenase 1): acts upstream of or within, IGI with Sirt4 PMID:16959573
- Serp1 (stress-associated endoplasmic reticulum protein 1): acts upstream of or within, IMP (positively regulates insulin secretion) PMID:16415102
- Bglap2 (bone gamma-carboxyglutamate protein 2): acts upstream of or within, IMP PMID:17693256
- Ucn3 (urocortin 3): involved in, IMP PMID:17360501; IMP PMID:20404164; ISO; IEA
- Sirt6 (sirtuin 6): involved in, IDA PMID:27457971
- Gck (glucokinase): acts upstream of or within, IMP PMID:7556622 | involved in, IMP PMID:18477811; ISS; ISO; IEA

Genes annotated directly: involved in, ISO; IEA (11):
- Gipr (gastric inhibitory polypeptide receptor)
- Slc30a8 (solute carrier family 30 (zinc transporter), member 8)
- Pck2 (phosphoenolpyruvate carboxykinase 2 (mitochondrial))
- Tardbp (TAR DNA binding protein)
- Trh (thyrotropin releasing hormone)
- Nlgn2 (neuroligin 2)
- Isl1 (ISL1 transcription factor, LIM/homeodomain)
- Nkx6-1 (NK6 homeobox 1)
- Casr (calcium-sensing receptor)
- Nr0b2 (nuclear receptor subfamily 0, group B, member 2)
- Abat (4-aminobutyrate aminotransferase)

Genes annotated directly: involved in, ISO (13):
- Cacna1c (calcium channel, voltage-dependent, L type, alpha 1C subunit)
- Cask (calcium/calmodulin dependent serine protein kinase)
- Cd38 (CD38 antigen)
- Gip (gastric inhibitory polypeptide)
- Gja1 (gap junction protein, alpha 1)
- Glp1r (glucagon-like peptide 1 receptor)
- Glrx (glutaredoxin)
- Glul (glutamate-ammonia ligase)
- Oga (O-GlcNAcase)
- Pfkfb1 (6-phosphofructo-2-kinase/fructose-2,6-biphosphatase 1)
- Pfkfb2 (6-phosphofructo-2-kinase/fructose-2,6-biphosphatase 2)
- Sirt3 (sirtuin 3)
- Trpm2 (transient receptor potential cation channel, subfamily M, member 2)

Genes annotated directly: involved in, IEA; ISO (4):
- Capn10 (calpain 10)
- Neurod1 (neurogenic differentiation 1)
- Rbp4 (retinol binding protein 4, plasma)
- Blk (Blk proto-oncogene, Src family tyrosine kinase)

Genes annotated directly: involved in, ISS; ISO (4):
- Acsl4 (acyl-CoA synthetase long-chain family member 4)
- Ghrl (ghrelin)
- Myrip (myosin VIIA and Rab interacting protein)
- Tm7sf3 (transmembrane 7 superfamily member 3)

Further genes annotated to more specific terms (56):
Cacng4 Atg7 Slc2a2 Lrp1 C2cd2l Cartpt Lepr Dynll1 Slc25a12 Pla2g6 Vsnl1 Trpm4 Gcg Fto Mrgpre Adcy8 Gnas Efna5 Osbp Ncoa6 Abcc8 Hcfc1 Ppp3cb Agt Gpld1
Gprc6a Rfx6 Kif5b Sybu C1qtnf12 Baiap3 Gpr27 Myh9 Nadk Cacna2d1 Cacna1d Arrb1 Cacna1e Nr1h4 Abcg1 Prkn Sirt1 Hif1a Camp Crh Trpm5 Tunar Camk2n1 Ppard Rac1
Mpc2 Aldoa Trpa1 Mlxipl Stx4a Oxct1
